Disease: nephrosis
Species: Homo sapiens
Database: Alliance of Genome Resources disease annotations
Description: A proteinuria that is characterized by the leaking of blood protein into the urine, swelling or edema, and degenerative lesions without inflammation.
Identifier: DOID:2527
Synonyms: nephroses
Parent terms: is a proteinuria
Child terms with annotated genes: hypoparathyroidism-deafness-renal disease syndrome (1); Galloway-Mowat syndrome (10); lipoid nephrosis (6); nephrotic syndrome (101)
Evidence codes: IAGP association of genotype and phenotype; IEA electronic annotation; IEP expression pattern

Associated genes (43):
- FAS (Fas cell surface death receptor): marker via orthology, IEA based on Fas (Rno)
- PDPN (podoplanin): marker via orthology, IEA based on Pdpn (Rno)
- ACTR2 (actin related protein 2): marker via orthology, IEA based on Actr2 (Rno)
- NPPB (natriuretic peptide B): marker via orthology, IEA based on Nppb (Rno)
- LAMB2 (laminin subunit beta 2): implicated via orthology, IEA based on Lamb2 (Mmu)
- GPX1 (glutathione peroxidase 1): marker, IEP PMID:22046528
- IL1B (interleukin 1 beta): implicated via orthology, IEA based on Il1b (Rno)
- ACE (angiotensin I converting enzyme): implicated via orthology, IEA based on Ace (Rno)
- CD59 (CD59 molecule (CD59 blood group)): implicated via orthology, IEA based on Cd59b (Rno)
- NES (nestin): marker via orthology, IEA based on Nes (Rno)
- SREBF2 (sterol regulatory element binding transcription factor 2): marker via orthology, IEA based on Srebf2 (Rno)
- HAVCR1 (hepatitis A virus cellular receptor 1): marker via orthology, IEA based on Havcr1 (Rno)
- GATA3 (GATA binding protein 3): implicated, IAGP PMID:10935639
- STAR (steroidogenic acute regulatory protein): marker via orthology, IEA based on Star (Rno)
- CYP27B1 (cytochrome P450 family 27 subfamily B member 1): implicated via orthology, IEA based on Cyp27b1 (Rno)
- AGT (angiotensinogen): marker via orthology, IEA based on Agt (Rno)
- CYP11A1 (cytochrome P450 family 11 subfamily A member 1): marker via orthology, IEA based on Cyp11a1 (Rno)
- CX3CL1 (C-X3-C motif chemokine ligand 1): marker via orthology, IEA based on Cx3cl1 (Rno)
- CX3CR1 (C-X3-C motif chemokine receptor 1): marker via orthology, IEA based on Cx3cr1 (Rno)
- APOE (apolipoprotein E): marker via orthology, IEA based on Apoe (Rno)
- MMP2 (matrix metallopeptidase 2): marker via orthology, IEA based on Mmp2 (Rno)
- ANGPT2 (angiopoietin 2): marker via orthology, IEA based on Angpt2 (Rno)
- CTTN (cortactin): marker via orthology, IEA based on Cttn (Rno)
- REN (renin): marker via orthology, IEA based on Ren (Rno)
- BAIAP2 (BAR/IMD domain containing adaptor protein 2): marker via orthology, IEA based on Baiap2 (Rno)
- PODXL (podocalyxin like): implicated via orthology, IEA based on Podxl (Rno)
- ACMSD (aminocarboxymuconate semialdehyde decarboxylase): implicated via orthology, IEA based on Acmsd (Rno)
- EDN1 (endothelin 1): marker via orthology, IEA based on Edn1 (Rno)
- CAT (catalase): marker, IEP PMID:20685819
- NPHS1 (NPHS1 adhesion molecule, nephrin): marker via orthology, IEA based on Nphs1 (Rno)
- CFH (complement factor H): marker via orthology, IEA based on Cfh (Rno)
- XDH (xanthine dehydrogenase): marker via orthology, IEA based on Xdh (Rno)
- PTPRU (protein tyrosine phosphatase receptor type U): marker via orthology, IEA based on Ptpru (Rno)
- VIM (vimentin): marker via orthology, IEA based on Vim (Rno)
- PAK2 (p21 (RAC1) activated kinase 2): marker via orthology, IEA based on Pak2 (Rno)
- DDIT3 (DNA damage inducible transcript 3): marker via orthology, IEA based on Ddit3 (Rno)
- LRP2 (LDL receptor related protein 2): marker via orthology, IEA based on Lrp2 (Rno)
- CCL7 (C-C motif chemokine ligand 7): marker via orthology, IEA based on Ccl7 (Rno)
- CCL1 (C-C motif chemokine ligand 1): marker via orthology, IEA based on Ccl1 (Rno)
- ANGPT1 (angiopoietin 1): marker via orthology, IEA based on Angpt1 (Rno)
- NPPA (natriuretic peptide A): marker via orthology, IEA based on Nppa (Rno)
- F2 (coagulation factor II, thrombin): implicated via orthology, IEA based on F2 (Rno)
- CD36 (CD36 molecule (CD36 blood group)): marker via orthology, IEA based on Cd36 (Rno)

Further genes annotated to more specific terms (103):
- A2M (alpha-2-macroglobulin)
- ACAT1 (acetyl-CoA acetyltransferase 1)
- ALB (albumin)
- ALOX5 (arachidonate 5-lipoxygenase)
- ANXA5 (annexin A5)
- APOA1 (apolipoprotein A1)
- APOB (apolipoprotein B)
- APOC2 (apolipoprotein C2)
- APOC3 (apolipoprotein C3)
- ARHGDIA (Rho GDP dissociation inhibitor alpha)
- AVIL (advillin)
- BGLAP (bone gamma-carboxyglutamate protein)
- CCL11 (C-C motif chemokine ligand 11)
- CD2AP (CD2 associated protein)
- CDKN1A (cyclin dependent kinase inhibitor 1A)
- CFI (complement factor I)
- CFL1 (cofilin 1)
- COQ2 (coenzyme Q2, polyprenyltransferase)
- COQ6 (coenzyme Q6, monooxygenase)
- COQ8A (coenzyme Q8A)
- COQ8B (coenzyme Q8B)
- CPB2 (carboxypeptidase B2)
- CTNS (cystinosin, lysosomal cystine transporter)
- CTSL (cathepsin L)
- CTSV (cathepsin V)
- DAAM2 (dishevelled associated activator of morphogenesis 2)
- DDC (dopa decarboxylase)
- DGAT1 (diacylglycerol O-acyltransferase 1)
- DGKE (diacylglycerol kinase epsilon)
- ECE1 (endothelin converting enzyme 1)
- EDNRA (endothelin receptor type A)
- EMP2 (epithelial membrane protein 2)
- EPO (erythropoietin)
- FAT1 (FAT atypical cadherin 1)
- GAPVD1 (GTPase activating protein and VPS9 domains 1)
- GON7 (GON7 subunit of KEOPS complex)
- GP1BA (glycoprotein Ib platelet subunit alpha)
- GPAM (glycerol-3-phosphate acyltransferase, mitochondrial)
- GPX3 (glutathione peroxidase 3)
- GPX4 (glutathione peroxidase 4)
- IGFALS (insulin like growth factor binding protein acid labile subunit)
- IL13 (interleukin 13)
- IL17A (interleukin 17A)
- IL1RN (interleukin 1 receptor antagonist)
- IL4 (interleukin 4)
- IL5 (interleukin 5)
- ITSN2 (intersectin 2)
- KANK2 (KN motif and ankyrin repeat domains 2)
- KAT2A (lysine acetyltransferase 2A)
- KAT2B (lysine acetyltransferase 2B)
- KCNJ1 (potassium inwardly rectifying channel subfamily J member 1)
- KIRREL1 (kirre like nephrin family adhesion molecule 1)
- KIRREL2 (kirre like nephrin family adhesion molecule 2)
- KIRREL3 (kirre like nephrin family adhesion molecule 3)
- LAGE3 (L antigen family member 3)
- LAMA5 (laminin subunit alpha 5)
- LGALS1 (galectin 1)
- LIPC (lipase C, hepatic type)
- MAGI2 (membrane associated guanylate kinase, WW and PDZ domain containing 2)
- MPV17 (mitochondrial inner membrane protein MPV17)
- NFKBIA (NFKB inhibitor alpha)
- NOS1 (nitric oxide synthase 1)
- NOS1AP (nitric oxide synthase 1 adaptor protein)
- NPHS2 (NPHS2 stomatin family member, podocin)
- NR3C1 (nuclear receptor subfamily 3 group C member 1)
- NUP107 (nucleoporin 107)
- NUP133 (nucleoporin 133)
- NUP160 (nucleoporin 160)
- NUP205 (nucleoporin 205)
- NUP85 (nucleoporin 85)
- NUP93 (nucleoporin 93)
- OSGEP (O-sialoglycoprotein endopeptidase)
- PLA2G7 (phospholipase A2 group VII)
- PLCE1 (phospholipase C epsilon 1)
- PPARGC1A (PPARG coactivator 1 alpha)
- PTGS2 (prostaglandin-endoperoxide synthase 2)
- PTPRO (protein tyrosine phosphatase receptor type O)
- SCNN1A (sodium channel epithelial 1 subunit alpha)
- SCNN1B (sodium channel epithelial 1 subunit beta)
- SCNN1G (sodium channel epithelial 1 subunit gamma)
- SERPINC1 (serpin family C member 1)
- SGPL1 (sphingosine-1-phosphate lyase 1)
- SH3KBP1 (SH3 domain containing kinase binding protein 1)
- SMAD1 (SMAD family member 1)
- SMARCAL1 (SNF2 related chromatin remodeling annealing helicase 1)
- SOAT2 (sterol O-acyltransferase 2)
- SOD2 (superoxide dismutase 2)
- STAT6 (signal transducer and activator of transcription 6)
- TBC1D8 (TBC1 domain family member 8)
- TBC1D8B (TBC1 domain family member 8B)
- TBC1D9 (TBC1 domain family member 9)
- TBC1D9B (TBC1 domain family member 9B)
- TFPI (tissue factor pathway inhibitor)
- TNFRSF11B (TNF receptor superfamily member 11b)
- TNS2 (tensin 2)
- TP53RK (TP53 regulating kinase)
- TPRKB (TP53RK binding protein)
- TRPC6 (transient receptor potential cation channel subfamily C member 6)
- VLDLR (very low density lipoprotein receptor)
- WDR4 (WDR4 tRNA N7-guanosine methyltransferase non-catalytic subunit)
- WDR73 (WD repeat domain 73)
- WT1 (WT1 transcription factor)
- YRDC (yrdC N6-threonylcarbamoyltransferase domain containing)
